Transcription factor: HES3 (hes family bHLH transcription factor 3)
Species: Homo sapiens
Database: ChEA3 tissue library, hematopoietic
Content: genes co-expressed with the factor in samples of this tissue

Co-expressed genes (300):
FAM47DP, SLC15A4, RP3-522P13.1, C2orf69P1, OR2B6, WDHD1, SNRPEP3, AC108448.2, CLDND2, ZNF398, RP11-111A24.2, MCOLN2, OR2B2, AGAP9, C12orf75, AC011933.2, SBDSP1, IGSF21, TBC1D1, HMSD, PUS1, SMNDC1, TMEM265, RPL35AP19, OR10G9,
PDS5A, POLR2B, NSA2, RBM44, RP11-112J1.1, C16orf82, SMIM3, FANCI, RP11-164C12.1, ASCC1, HSPA9, SMPD2, ATL2, USP53, SH3RF3, RP11-195F19.29, ANAPC4, PPP1R2, CEACAM5, RP11-562A8.1, NSUN5P1, BMS1P8, UBE2HP1, GAPDHP22, PSMB2,
YJU2B, ACTP1, RP4-560B9.4, MPZL3, FBXO21, ATF2, PTP4A1, TMX3, COA4, RHEB, DNAJB11, CTF2P, GPR65, TAF4, MRPL42P2, USP36, IFRD1, PARL, RP11-270L13.1, SLC39A6, CTD-2369P2.12, MTCO1P18, NPHP3, TPMTP1, HMGN1P15,
ZNF24, CYP11A1, TWIST1, RPL30P4, HMGN2P8, AHNAK2, MTND1P35, GINS2, ZNF543, RP11-356M20.2, RP11-646I19.1, SLC25A51P3, MCHR2, CIAO2A, GTF2A2, FTLP15, RP11-90P16.2, WDSUB1, CPLX4, RP11-195C7.2, RTL8C, CEMP1, MROH3P, RPL23AP19, BLOC1S4,
SIRT1, SCT, RP5-1189B24.1, RP11-347H15.3, PAPOLA, DACT1, CTD-2014B16.2, IRAK4, CHCHD2P9, NHERF1, CYP2B7P, RP11-393N4.2, BPIFB5P, RPL32P33, NDRG3, KRTAP10-1, PTPN2, DHRS12, AC009302.2, ACAD8, CALM1P1, HNRNPDLP2, DSTN, CHD1, UBTFL8,
MTCO1P14, MTHFD2P5, ZNF281, TCERG1L, MIMS1, RPL21P50, SAP130, PIKFYVE, POC5, AC145212.1, DNAI1, CCDC34, GAL3ST1, AC005229.5, AC105402.2, RBM7, BCAT1, GTF2E2, EFHD1, PPP3CB, ANKRD26, TTC16, SLC25A17, STING1, ARHGEF28,
MEA1, AC083873.4, TAS2R41, TMEM219, TMPRSS3, RP11-345J4.5, POLI, GAPDHP2, RP11-24H1.1, GBF1, VDAC1P4, NPS, TAFA2, PSMD12, RPL12P2, MYCL, TMEM38A, HMGN2P15, POLR2K, ABCA17P, DDIAS, TSACC, PROKR2, RP11-112N19.1, ACP7,
MYO7B, BAZ1A, TAGLN2P1, LONP2, EIF4EP5, MAP3K15, HNRNPA1P28, ZNF782, GGCT, TSC22D2, RP11-2C24.9, CHCHD2P6, MRPL42, BNIP3L, CIB2, SAMD13, AC017028.1, AC097713.5, RPS20P35, BRI3BPP1, IGFLR1, MTND2P9, NOS3, MMRN2, FAM133DP,
RPS10P27, RP11-5P18.10, LSP1P1, LSM3, ZNF669, HLA-DMA, RP11-106M3.5, DDA1, DTX2, RPS11P1, REM2, USP17L6P, RPL23AP61, DIPK1B, SLC35H1, NACA4P, ATP6V0B, CCNQ, CTD-3193K9.1, CACNA2D2, C11orf98, DAD1, CGN, ZNF101P2, FBXL22,
MBD2, SPNS3, NDUFA6, DNAJB12, MED22, CFAP157, IQCE, COX6A1P2, SCUBE2, RPL21P41, RP11-114G11.3, RP11-264F23.1, R3HDM2, COA5, RPL6P30, RP11-193H5.2, UBL5, RBM26, ARMCX7P, HNRNPA1P32, TTYH2, HMGN2P31, TPRX1, DMKN, PTAR1,
LIN54, ST13P3, MTND1P15, RPL13AP23, HMGN2P27, MED30, C12orf60, ST13P11, E2F4, AVEN, CTA-215D11.4, TOX2, RP11-435F17.1, RPL23AP71, SEPTIN4, PRDM4, IFT20, RPL23AP48, RP11-79P5.3, SEC61G, IL12B, TMSB10P1, WDR25, GMNN, TNR,
CRADD, SLC2A14, ARNT, TXNDC17, RPS10P3, EIF3LP3, FABP5P1, RPL34P23, ZNF736P9Y, RNF222, UPK3B, KLHL21, AC073072.7, SMIM22, RPS3P1, EIF3LP2, MPRIP, TKFC, UBE2E1, HNRNPA1P33, FLJ42102, NUP155, KLHL5, SNRPE, RP11-80H18.3
